Gene set: Biotin transport and metabolism
Species: Homo sapiens
Database: Harmonizome dataset Reactome Pathways
Link: http://www.reactome.org/PathwayBrowser/#/R-HSA-196780
Set type: pathway
Association: protein-pathway associations from curated pathways
Measurement: association by literature curation

Genes (11):
PCCB PDZD11 SLC5A6 MCCC2 HLCS BTD ACACA PC ACACB PCCA MCCC1
